Organism: Caenorhabditis elegans
Source: WormEnrichr library GO Biological Process 2018
Set type: genes annotated to a Gene Ontology biological process

Genes (9):
aex-5 bli-4 daf-16 daf-2 egl-21 egl-3 fsn-1 kpc-1 unc-104

Gene set: positive regulation of neuromuscular junction development (GO:1904398)
